Organism: Homo sapiens
Source: miEAA, miRPathDB GO Biological process mature

microRNAs (10):
- hsa-miR-1184
- hsa-miR-126-3p
- hsa-miR-195-5p
- hsa-miR-3065-5p
- hsa-miR-31-3p
- hsa-miR-3692-3p
- hsa-miR-424-5p
- hsa-miR-497-5p
- hsa-miR-510-5p
- hsa-miR-6838-5p

microRNA set: cerebellar neuron development
